Set: Fetal Development-L2-Heart-Megakaryocytes
Species: Homo sapiens
Database: Enrichr library Azimuth 2023
Set type: marker genes of a cell type
Resource: https://azimuth.hubmapconsortium.org/

Genes (9):
CD44 TTN PF4 ACTC1 PPBP CPA3 HDC GP9 KIT
